microRNA set: negative regulation of hemocyte differentiation (GO:0045611)
Species: Mus musculus
Database: miEAA, GO Annotations indirect mature

microRNAs (6):
mmu-miR-1929-5p, mmu-miR-1958, mmu-miR-34a-5p, mmu-miR-124-5p, mmu-miR-26a-5p, mmu-miR-34a-3p
